Organism: Homo sapiens
Source: Human Phenotype Ontology gene annotations

Genes with this phenotype in their diseases (3):
- FGFR2 (fibroblast growth factor receptor 2): Jackson-Weiss syndrome (OMIM:123150, 4/6)
- FGFR1 (fibroblast growth factor receptor 1): Jackson-Weiss syndrome (OMIM:123150, 4/6)
- HOXD13 (homeobox D13): brachydactyly type D (OMIM:113200)

Phenotype: Broad distal phalanx of the hallux
An increase in width of the distal phalanx of the big toe.
Identifier: HP:0010077
Synonyms: Broad outermost bone of big toe; Wide outermost bone of big toe
Parent terms: is a Abnormality of the distal phalanx of the hallux; is a Broad hallux phalanx; is a Broad distal phalanx of the toes
